Organism: Homo sapiens
Source: miEAA, GO Annotations mature

microRNAs (1):
- hsa-miR-223-3p

microRNA set: negative regulation of pyroptosis (GO:0160028)
